# Resistance to thyrotropin-releasing hormone syndrome ORPHA:99832

Organism: Homo sapiens
Source: Enrichr library Orphanet Augmented 2021
Set type: genes associated with a disease
Resource: http://www.orphadata.org/

Genes (101):
- AC018463
- AC125634
- ADAM20 (ADAM metallopeptidase domain 20)
- AFG2A (AAA ATPase AFG2A)
- ALMS1 (ALMS1 centrosome and basal body associated protein)
- ANKRD36 (ankyrin repeat domain 36)
- ANKRD36B (ankyrin repeat domain 36B)
- ANKRD36C (ankyrin repeat domain 36C)
- APC (APC regulator of Wnt signaling pathway)
- ARID2 (AT-rich interaction domain 2)
- ATRX (ATRX chromatin remodeler)
- BIRC6 (baculoviral IAP repeat containing 6)
- BMP2KL (BMP2 inducible kinase like (pseudogene))
- BRD7P4 (bromodomain containing 7 pseudogene 4)
- CCDC144CP (coiled-coil domain containing 144C, pseudogene)
- CCDC171 (coiled-coil domain containing 171)
- CEP170 (centrosomal protein 170)
- CLASP2 (cytoplasmic linker associated protein 2)
- CSMD3 (CUB and Sushi multiple domains 3)
- CTAGE14P (CTAGE family member 14, pseudogene)
- DDX3P1 (DEAD-box helicase 3 pseudogene 1)
- DSPP (dentin sialophosphoprotein)
- ERCC6L2 (ERCC excision repair 6 like 2)
- EYS (EGF-like photoreceptor maintenance factor)
- FER (FER tyrosine kinase)
- GCM2 (GCM transcription factor 2)
- GJA1P1 (gap junction protein alpha 1 pseudogene 1)
- GNRHR (gonadotropin releasing hormone receptor)
- GPR22 (G protein-coupled receptor 22)
- GPR52 (G protein-coupled receptor 52)
- GRIN2B (glutamate ionotropic receptor NMDA type subunit 2B)
- HACE1 (HECT domain and ankyrin repeat containing E3 ubiquitin protein ligase 1)
- HNRNPRP1 (heterogeneous nuclear ribonucleoprotein R pseudogene 1)
- KCNV2 (potassium voltage-gated channel modifier subfamily V member 2)
- KCTD9P5 (potassium channel tetramerization domain containing 9 pseudogene 5)
- KIAA0586 (KIAA0586)
- LCORL (ligand dependent nuclear receptor corepressor like)
- LRRTM2 (leucine rich repeat transmembrane neuronal 2)
- LRTM3 (leucine rich repeat transmembrane protein 3)
- MBD5 (methyl-CpG binding domain protein 5)
- MGA (MAX dimerization protein MGA)
- MKRN5P (makorin ring finger protein 5, pseudogene)
- NANOGP5 (Nanog homeobox pseudogene 5)
- NEB (nebulin)
- OFD1P17 (OFD1 pseudogene 17)
- OR10A2 (olfactory receptor family 10 subfamily A member 2)
- OR10A4 (olfactory receptor family 10 subfamily A member 4)
- OR10A5 (olfactory receptor family 10 subfamily A member 5)
- OR11H13P (olfactory receptor family 11 subfamily H member 13 pseudogene)
- OR13D1 (olfactory receptor family 13 subfamily D member 1)
- OR13D3P (olfactory receptor family 13 subfamily D member 3 pseudogene)
- OR1L4 (olfactory receptor family 1 subfamily L member 4)
- OR2AG1 (olfactory receptor family 2 subfamily AG member 1)
- OR2D2 (olfactory receptor family 2 subfamily D member 2)
- OR2D3 (olfactory receptor family 2 subfamily D member 3)
- OR2L3 (olfactory receptor family 2 subfamily L member 3)
- OR2L5 (olfactory receptor family 2 subfamily L member 5)
- OR2L8 (olfactory receptor family 2 subfamily L member 8)
- OR4F21 (olfactory receptor family 4 subfamily F member 21)
- OR4F3 (olfactory receptor family 4 subfamily F member 3)
- OR6A2 (olfactory receptor family 6 subfamily A member 2)
- PAPOLB (poly(A) polymerase beta)
- PARGP1 (PARG pseudogene 1)
- PDC (phosducin)
- PDZK1P1 (PDZ domain containing 1 pseudogene 1)
- PRSS37 (serine protease 37)
- PRSS48 (serine protease 48)
- PTBP2 (polypyrimidine tract binding protein 2)
- RALGAPA1P1 (RALGAPA1 pseudogene 1)
- RIF1 (replication timing regulatory factor 1)
- SATL1 (spermidine/spermine N1-acetyl transferase like 1)
- SCN1A (sodium voltage-gated channel alpha subunit 1)
- SERPINE3 (serpin family E member 3)
- SHPRH (SNF2 histone linker PHD RING helicase)
- SMIM18 (small integral membrane protein 18)
- SPDYE22P (speedy/RINGO cell cycle regulator family member E22, pseudogene)
- TAS2R10 (taste 2 receptor member 10)
- TAS2R13 (taste 2 receptor member 13)
- TAS2R19 (taste 2 receptor member 19)
- TAS2R3 (taste 2 receptor member 3)
- TAS2R30 (taste 2 receptor member 30)
- TAS2R31 (taste 2 receptor member 31)
- TAS2R43 (taste 2 receptor member 43)
- TAS2R46 (taste 2 receptor member 46)
- TAS2R50 (taste 2 receptor member 50)
- TAS2R63P (taste 2 receptor member 63, pseudogene)
- TAS2R7 (taste 2 receptor member 7)
- TAS2R8 (taste 2 receptor member 8)
- TAS2R9 (taste 2 receptor member 9)
- TBC1D32 (TBC1 domain family member 32)
- TET1 (tet methylcytosine dioxygenase 1)
- TRHR (thyrotropin releasing hormone receptor)
- TRPC5 (transient receptor potential cation channel subfamily C member 5)
- TSBP1 (testis expressed basic protein 1)
- TVP23CP2 (TVP23C pseudogene 2)
- UHRF2P1 (ubiquitin like with PHD and ring finger domains 2 pseudogene 1)
- USP17L7 (ubiquitin specific peptidase 17 like family member 7)
- VPS13A (vacuolar protein sorting 13 homolog A)
- ZNF101P2 (zinc finger protein 101 pseudogene 2)
- ZNF124 (zinc finger protein 124)
- ZNF804B (zinc finger protein 804B)
